ZSCAN25 (zinc finger and SCAN domain containing 25)
Homo sapiens, ChEA3, GTEx co-expression library

Content: the 300 genes whose expression follows the factor's most closely across GTEx samples

Co-expressed genes (300):
DHX8, GTF3C2, BRPF1, KDM5A, QRICH1, CHD8, ZNF800, CDK12, ZNF317, SIN3A, SETDB1, SP1, AKAP8, SCAF8, AQR, EP300, ZNF398, HNRNPUL1, CREBBP, PPP4R3A, DHX38, ABT1, ANKHD1, NIPBL, SCYL3,
MCM9, ZNF16, SCAF4, SNIP1, TP53, TGS1, ATP7A, ZBTB24, TUBGCP3, SMARCD2, PCF11, MOCS2, INO80, ZNF212, PALB2, RIPK1, KDM3B, KANSL1, TRMT44, LINS1, ZNF384, SNW1, BRWD3, C18orf32, MAML3,
TMEM126B, ZNF587B, ZNF264, YTHDF2, WAPL, QTRT2, INTS5, LDB1, ZNF416, NOM1, CMC2, DCLK2, PIGC, RTL8C, BRD1, NOVA2, GON4L, IGIP, ZDHHC5, SF3A1, EIF3D, NDUFB8, GPATCH1, ZNF134, CDCA4,
CCDC92, EIF1AD, RNR2, ATAD2B, ZNF7, CSTF1, DDX19B, NGRN, PALM2AKAP2, CCNT1, FAM219A, DNMBP, CASP2, CDIP1, NUDT3, DPYSL2, DDX46, NFX1, C1orf122, TENT2, EEF2K, ARID1A, GTF3C4, DDB2, CCDC71,
ACVR2A, MBTD1, KMT2D, PCDH9, ACTR5, ZNF282, TRIM4, SETD2, KDM6A, ZNF3, ETV3, BUD13, AMMECR1L, SCOC, GNAO1, CCDC174, HDAC3, ZNF543, PRPF40A, XRN1, KHNYN, GABARAPL2, SELENOW, NCAM2, BRD4,
NR4A2, ZW10, DUSP11, SOD1, PROSER1, RALGAPB, TAF1, FBL, BTAF1, BEX4, TLCD5, ZNF271P, VPS13B, CDK13, SF3B4, ZNF428, SNRNP200, FDX2, GET1, SERP2, AFG2B, GDF11, HDDC2, TMA7, SF3B3,
DYNLL2, RIC1, LTO1, CTNND2, METTL14, FTSJ3, SMU1, PPP2R2B, TRIM33, WRN, MGME1, TMEM131, DDX23, WSB2, SUPT6H, FN3K, MAPK10, MRE11, GAPVD1, ABI2, NUP153, DHX15, PEA15, EIF3B, LRRC4B,
UTP15, SLC10A3, WDR55, OTUD6B-AS1, DNAL1, DCAF4, BTF3, ZNF561, SMARCD3, MAML1, ZNF324B, FRMD5, TMEM184B, MORN4, RPL18A, RAP2A, PHACTR3, WDR26, CADM2, RFK, ELF1, ATXN1L, ZNF598, POLR3C, AP5Z1,
RAB35, NFRKB, EIF3F, EIF2B1, AAR2, KDM2A, EFNA4, ARL3, PARN, CDYL, ARFGEF1, RPL10A, SERPINB8, ZXDC, INO80D, NORAD, BAALC, COPS9, XRCC5, TUT7, RNF11, DUS3L, EEF1G, HCN2, PHYHIPL,
GDF1, EGFR, ZNF410, ATP5MJ, INTS14, CHST1, RACK1, HABP4, ATXN3, TMEFF1, SEC14L1P1, YWHAE, ZNF845, TET3, POM121, ARNT2, PTBP1, NRSN2, NUP205, NCAM1, OCIAD1, RFWD3, DSCAM, NVL, KBTBD11,
ATP6V0E2, ZNF766, HBP1, STK24, NOP53, LRRC4C, BARD1, PSMD5, NUP54, MAP3K1, AMMECR1, PPP1R3F, FAM107A, REST, SDR42E1, ATPAF1, TGFBRAP1, N4BP1, ASPHD1, PARK7, ARID2, APOO, HMGCLL1, SNHG33, EPB41L1,
UROS, ZNF202, KIF1A, PIK3R4, TAF2, XPC, B3GALNT1, NPAT, CDC23, SYT11, SUDS3, STOML1, NUP160, CCDC106, PAN3, NDUFA5, MED13L, DOCK4, NSUN2, NRG3, MED17, QARS, SNPH, ANKS1B, CAMTA1
